dimethylarginine transmembrane transporter activity
Homo sapiens, Gene Ontology annotations

Enables the transfer of dimethylarginine from one side of a membrane to the other.

Identifier: GO:7770027
Parent terms: is a transmembrane transporter activity
Aspect: molecular function
Evidence codes: IDA direct assay

Genes annotated directly (1):
- SLC25A45 (solute carrier family 25 member 45): enables, IDA PMID:41075780; IDA PMID:41075794
